Organism: Homo sapiens
Source: Enrichr library PFOCR Pathways 2023
Set type: genes read from a pathway figure of a published paper
Resource: https://pfocr.wikipathways.org/

Genes (10):
- SMAD2 (SMAD family member 2)
- SMAD3 (SMAD family member 3)
- CRKL (CRK like proto-oncogene, adaptor protein)
- JUND (JunD proto-oncogene, AP-1 transcription factor subunit)
- ELK1 (ETS transcription factor ELK1)
- JUN (Jun proto-oncogene, AP-1 transcription factor subunit)
- FOS (Fos proto-oncogene, AP-1 transcription factor subunit)
- MAK (male germ cell associated kinase)
- MINK1 (misshapen like kinase 1)
- ATF2 (activating transcription factor 2)

Gene set: PMC7177258 F1
Study: PMC7177258
